# glucose-galactose malabsorption

Organism: Rattus norvegicus
Source: Alliance of Genome Resources disease annotations
Evidence codes: IEA electronic annotation

A glucose metabolism disease characterized by a defect in glucose and galactose transport across the intestinal brush border, resulting in neonatal onset of life-threatening watery diarrhea and dehydration, that has material basis in homozygous mutation in the SLC5A1 gene on chromosome 22q12.3.

Associated genes (1):
- Slc5a1 (solute carrier family 5 member 1): implicated via orthology, IEA based on SLC5A1 (Hsa)

Identifier: DOID:0070563
Synonyms: carbohydrate intolerance; complex carbohydrate intolerance; congenital glucose-galactose malabsorption; DIAR16; diarrhea 16; GGM
Parent terms: is a autosomal recessive disease; is a diarrhea; is a glucose metabolism disease; is a Malabsorption Syndromes
